Transcription factor: TCF7L2 (transcription factor 7 like 2)
Organism: Homo sapiens
Source: ChEA3, ReMap ChIP-seq library
Content: genes near the strongest ChIP-seq peaks of the factor, merged over experiments

Putative targets (1453):
SMAD3, MALAT1, BAHCC1, UPK2, BCL9L, MIR4492, MIR4740, EPHA2, MIR196B, HOXA10-AS, HOXA9, HOXA10, HOXA7, MIR23A, MIR27A, ID1, MIR24-2, HOXA3, HOXA11-AS, HOXA6, HOXB3, HOXB6, HES1, MIR3193, HOXA11,
HOXC-AS1, RN7SL688P, HOXC-AS2, HOXC9, NANOS3, BCOR, IRF2BP2, HOXA5, KLF6, HOXB5, MIR196A2, HOXC8, HOXC6, LINC00963, MIR21, CASC19, HOXA4, HOXA-AS3, MIDN, HOXB8, RNU6-450P, HOXC-AS3, ZFP36L1, HOXC10, RN7SL215P,
CIRBP, HOXC4, CRABP2, NEAT1, BHLHE40-AS1, ZNF503, ZNF503-AS2, IRF2BPL, MIR29B1, RNU6-384P, BHLHE40, TRIM7, S100A10, LINC02288, HOXB4, MIR10A, TNRC18, MIR29A, MIR5702, DLGAP1-AS2, JUNB, ANXA2, TRIM41, UBC, RHOF,
MIR4638, ATP5F1D, LINC01089, SETD1B, MIR5188, AURKB, BORCS6, HOXA-AS2, TLE3, RIPK4, HOTTIP, LENEP, PRDX2, ZBTB7B, SMAD7, AXIN2, MIR661, MLLT10, GAPLINC, MIR5684, AHNAK, LRRC45, SKIDA1, HOTAIR, FLAD1,
LINC00324, LINC01962, CENPX, LINC01714, HOXA13, MIR378D2, HM13-AS1, MIR612, DLGAP1-AS1, CBARP, PER1, SPRED2, MIR4258, H3C2, HEXIM1, H2AC4, HOXC11, LAMA5, CKS1B, CIRBP-AS1, MT-TG, MT-ND3, MT-CO3, MT-TR, MT-ATP6,
MT-ND4L, MT-ATP8, MT-TK, MIR6883, HOXA2, SHC1, MT-ND4, MT-CO2, MT-TD, MT-TS1, MIR6827, MT-CO1, MT-TY, HOXB9, MT-TC, MT-TN, MT-TA, MT-TH, DLX1, MT-TS2, MT-TW, MT-TL2, MT-ND5, RAC3, HEXIM2,
MT-ND2, MT-TM, MT-TQ, MT-TI, H4C2, RNASEH2A, METTL25B, ID2-AS1, ZMYND8, MIR4645, MT-ND1, MT-TL1, ISG20L2, MIR181C, AMOTL2, ID2, VAMP2, GPRC5A, MIR181D, CCND1, MT-ND6, RNU1-7P, MT-TE, MT-CYB, HES7,
MT-RNR2, MT-TV, TMEM107, H3C4, H2AC7, NR2F1-AS1, H2BC7, OLMALINC, H2BC3, MIR6747, LINC00184, SERPINB1, MT-TT, MT-RNR1, MT-TF, NR2F1, MT-TP, MIR4530, SNORD118, HOXB-AS4, H3C3, IER2, STX10, PLEKHG2, CD7,
TLCD1, TFAP2A, DCXR, FOSL1, ZFP36, RN7SL706P, TMEM88, PLCD3, H4C5, HMGN4, CYB5D1, ZNF608, NEK8, ACBD4, ALOXE3, SCYL1, H4C4, SNORD4B, CCDC85B, GABARAP, SNORD42A, DLX2, PLEC, DLX2-DT, H4C1,
LINC02205, PIM1, PHF23, LINC02457, SNORD4A, TERF2, FIBP, IGF2BP3, HOXA1, TMEM105, EEF1G, TFAP2A-AS1, IER5L, HOTAIRM1, RN7SL329P, EFNA3, SNORD42B, ELP5, AMPD3, H3C1, CTDNEP1, HOXC5, FAM174C, SEMA3C, MKNK2,
ADM, SECTM1, SLC16A3, PDP1, S100A5, ASPSCR1, KDM6B, RPL23A, TRAF4, NIBAN2, S100A6, GASAL1, RN7SL734P, ATXN1, MYC, SCD, MIR3175, LINC00173, RNU7-1, C12orf57, NQO2, LINC01011, MIR615, SLC16A5, MIR196A1,
RAB34, CHD2, CASC11, MIR1469, DVL2, H1-2, INO80B, INO80B-WBP1, ZNF775, WBP1, PTPN6, MIR6787, DUSP6, MIR100, S100A3, TRIM8, ITGA3, EFNA1, SEMA3B-AS1, SEMA3B, S100A4, RNU6-993P, ZNF217, CLDN7, HOXB7,
EFNA4, LAMA5-AS1, ANXA2R, NES, PDGFB, RN7SL499P, MIR6835, SNORD96A, MOGS, H1-1, ERCC1, MIR6872, LINC01970, SERPINE1, ERRFI1, PYGO2, LINC01629, RNU6-927P, RTKN, BMF, HMGA1, ID3, H2BC12, H2AC12, MIR3143,
SNORD95, TM7SF2, SH3RF2, ITGB1-DT, ZNHIT2, PLAU, MIR3189, RHOBTB3, CXXC5-AS1, ZMIZ1, PPM1N, H4C9, NOTUM, MIR5689HG, CUEDC2, CTSW, ZMIZ1-AS1, NR2F2-AS1, CRIP1, LINC01348, DKK1, FOSB, LINC01730, PRKG1-AS1, SMIM29,
F2RL1, LINC00518, GPR137, TEDC1, MRPL24, H1-0, MIRLET7A2, ZNRD2-DT, ZNRD2, BMF-AS1, FAM89B, TENT5B, CCDC57, KCTD2, DUSP4, H2AC11, PTMA, MRPL49, FAM174B, SLC50A1, H2BC11, CXXC5, PIK3C2B, SP8, FAU,
RNU6-362P, MAZ, CHD3, C11orf68, MRPL53, CLDN6, DDIT4-AS1, NAA38, DRAP1, MIR146B, NR2F2, MRPS23, TNFRSF12A, PPP1R14B, MDM4, TM4SF1-AS1, TM4SF1, LSMEM2, LINC01977, SLC35F6, CENPA, MAP1LC3B, PLCB3, FLT3LG, PRRT2,
CLDN9, RTN2, ACTB, NAGLU, RN7SL573P, ZNF703, TBL3, NR4A2, TBC1D17, ATP5PD, GCAT, ABCA7, KRT19, HSPB1, CD151, RPS21, SFXN3, EHBP1L1, CLU, FBXO31, LRRC25, PDZD7, DDIT4, REPIN1, MIR6814,
CBX8, H2BC8, PARD6B, LINC00887, THOC6, PTOV1-AS2, NOXO1, CRACR2B, GFER, ABCC2, CAPZA2, H2AC8, MIR200CHG, KRT18, HCFC1R1, RPL13A, SLC2A4, GDF15, RNF151, KRT8, PNKP, MIR200C, JADE2, AKT1S1, SNHG9,
SNORA78, RPS2, MIR5580, SBF2, FKBP2, MIR31HG, PSD, KCNN4, SERPINB6, IER5, H2BC6, MIR141, STX1A, PNPLA2, LTBP3, USP3, RACK1, NTSR1, PAGR1, KRT15, HM13, RN7SL2, ANP32A, SNORD32A, SNORA64,
DPM3, PLP2, SLC38A2, LINC01303, MIR1244-1, SNORA10, SNORD33, METRN, RNU6-171P, TRNP1, SNORD34, MIR4470, TERC, FBXL16, SYNGR3, PROCA1, CYB5B, SNORD35A, MT2A, SP7, ASPH, ATN1, CYP24A1, RN7SL541P, EFEMP2,
C6orf132, SPESP1, FOS, SAMD11, KAZALD1, ARMC7, RPS16, LINC01220, TSHZ1, MIR6843, OPA3, GPR4, SUPT5H, MIR5689, FSCN1, IFRD2, MIR3619, UQCRHL, HSD17B1, CNN2, PTGR3, RN7SL619P, FBXL15, MIR4284, BMP4,
VASP, JUP, BAD, ZNF213-AS1, LINC01910, LTBR, LINC00677, MIR4749, ACTRT3, ABALON, DPM2, AP1S1, BCL3, BTBD2, GRHL3, ESRRA, NAA80, MIR324, HYAL3, LRMDA, SCARNA12, NDUFB10, TNFAIP2, TTC31, ITPRIP,
PITPNC1, METTL27, PRICKLE3, PDLIM2, CCDC142, ARHGAP45, CATSPERZ, TCF7L2, TRADD, MIR629, TUT1, PRR34, AAAS, MVP, MIRLET7BHG, PRR34-AS1, SNORA52, GREP1, DBP, FBXL8, GALE, MIR1915HG, LIF-AS1, RPS11, SSPN,
IER3, HSF4, ANTKMT, TRIO, IER3-AS1, CRIP2, SOCS3, CBX4, FLOT1, RNF43, MEIS2, ANXA1, ARHGEF12, MBNL1-AS1, RN7SL265P, FOSL2, PIDD1, RNU6-15P, RPLP2, KCNK4, PDE4A, POLR2L, DHRS3, CREB3L4, SATB2-AS1,
CDC37, BHLHE41, MRPL58, PIH1D1, TRIB3, SLC39A1, TSPAN4, RPL3L, GADD45A, ALDH16A1, CYP1B1-AS1, AP5S1, S100A11, MYH9, ZNF598, MYNN, BICDL3P, S100A2, NPW, LYPLA2, MYOF, H2AC6, NTMT1, CCDC33, MIR6751,
MIR1915, RN7SL391P, PTOV1-AS1, H2BC4, H2BC17, ARHGAP29, HYAL2, WDR24, TRMT112, H2AC17, PRDX5, H3C12, SNORD35B, WDR74, RNU2-2, TRIB1, BCL2L1, HS1BP3-IT1, RN7SL353P, VEGFB, MIR3128, NOL3, MIR6737, HYAL1, IGF2BP1,
PEDS1, CDC42EP4, PEDS1-UBE2V1, SCNN1A, CCDC106, ADAM15, H2BC5, PIP5KL1, GPS1, TGFBR2, PTOV1, RNU6-2, C10orf95-AS1, LINC01186, NRSN2-AS1, RECQL5, GRINA, PHB2, SAP30BP, NRSN2, MIR4653, MED29, JTB, SULT2B1, STK3,
EMG1, ARID3A, NUAK2, RNU7-26P, MYO10, CDKN2A, ARID5B, SOX12, LINC00592, LINC02874, TMEM259, DUSP5, YBX2, PAF1, CNOT8, OSR2, MIR6088, CDKN2B-AS1, HOXB-AS2, TNFRSF1A, PKMYT1, RN7SL356P, RPL18, MIR6510, LINC00973,
LHX9, SPHK2, TLCD5, TUSC2, HOXC12, LHX4, PHLDA1, EXOC3L4, PLEKHG3, LINC01843, CXCR5, HCG11, GSK3A, PTP4A2, MAGIX, RN7SL219P, KIF22, RFNG, CHASERR, LINC01132, C10orf95, RARA, BMI1, H1-4, ABHD11,
TSPAN5, EPAS1, JMJD8, HMX2, PFN1, LASP1, SSBP4, STRA6, FAXDC2, MIR3188, JUND, MAFK, ENO3, DLG4, H2AX, EGR3, SHB, DCST1-AS1, CSNK1D, CCN5, MIR5093, C2CD2L, LINC01273, LINC00899, ATOH8,
MIR2277, UBTF, CDK5, MYEOV, COASY, PRCC, CFAP45, ERF, MIR4259, ZNF581, MIR6782, ITPRIPL2, NOS1AP, SLC4A2, MIR4505, SPC24, CRTC2, PBXIP1, ZNF580, ZIC2, TMEM51-AS2, U2AF2, RAB13, SMAD6, H3C6,
LTO1, ANO6, C8orf58, MARK4, SYVN1, GEMIN7, DNAJC4, ZNF213, P3H4, SNORD22, EIF5A, FKBP10, LIF, SOCS2, LINC00686, SACK1E, SNORD30, PPP1R37, GEMIN7-AS1, MYADML2, LINC01816, CAV1, FOXD1-AS1, RGMB-AS1, MIR4750,
STX5, ZNRF3, FOXD1, KLF10, GRB7, SNORD28, CDC25B, LUCAT1, MXI1, CENPB, SNHG16, SNORD27, LINC00886, HMX3, B4GALT1-AS1, LINC00862, ITGB1, CXADR, SNORD26, SOCS2-AS1, SNORD25, MIR330, DDB2, MIR150, SNHG1,
SLC3A2, BUB3, C1orf53, YOD1, C10orf55, SNORD1C, TAGLN2, ZIC5, B4GALT1, FBXL19, RN7SL3, FBXL19-AS1, IQCJ-SCHIP1-AS1, EML2-AS1, ICMT-DT, ICMT, ZNF296, TMEM51, STUB1, GIT1, TMEM51-AS1, COMMD3-BMI1, ARHGAP12, CA11, OR6S1,
PCBP1-AS1, OGFR, CFL1, OGFR-AS1, TUBB3, SAPCD2, PIM3, MRGBP, HAGHL, CCDC78, HES3, KRT7, MIR6821, COMMD3, LURAP1L, RPS27, NEMF, GPS2, ZSCAN9, ACTG1, LINC01385, VGF, RPL23, DPAGT1, ARHGEF37,
SNORD1B, EFNA2, ASIC3, SLCO4A1, CYGB, BSG, ZNF688, CSNK1A1, ARL4A, ALDOA, ZNF764, PRR14, HIVEP1, SLC11A2, SNORD1A, MIR8085, SCARNA21, FSCN2, SLC25A11, YAP1, MIR33B, MIR6777, SERPINB9P1, PYCR1, SAMD13,
DCST2, DCST1, ROCK2, ATXN7L3, ANKRD13B, SLC7A6, PPP4C, RNF167, DSP, SPEN, NRARP, SNORA21, RGMB, NAB2, ACADVL, KRT7-AS, SDC4, SLC68A1, GLIS2, CDKN1B, KLF9, LNCAROD, PITHD1, PPP1R13L, POLR1G,
ELOA-AS1, CDKN2B, PRCD, SLC25A22, TUBB, RSRC1, SHOX2, SEPTIN9, SPATA9, E2F2, MTUS1, CARS2, SIX4, TRPT1, SCRN2, NEMP1, ING1, IQCN, FLYWCH2, B3GNT9, SP6, VIM, MGAT4B, MRPL12, PSMD12,
MTA2, TNS3, LGALS8, HOXD10, PAX2, ZNF689, RHOB, DPP9, SQSTM1, UAP1L1, SPACA4, KRT86, RNU6-118P, COX20, MIR5010, PERP, NUDT22, PANO1, CAPN2, TMEM78, TINAGL1, TTC6, RN7SL108P, PAQR4, EML2,
MLX, BICDL2, SLC25A10, MIR1199, FOXA1, ZNRF3-AS1, VIM-AS1, MIR1181, ARHGEF19-AS1, KRT80, LINC02048, SUPT4H1, RHEBL1, MIEN1, TSKU, SWSAP1, MIR614, UTRN, SNORA21B, RASSF1-AS1, MT1E, FOXC1, GIP, LINC02454, CATSPERH,
MISP3, PHLDB2, HOXD11, VPS51, MC1R, SPEF1, RN7SL163P, RNU6-502P, CDK12, CABLES1, RNU6-1273P, PLPPR2, HOXD9, TMEM205, COL9A3, ISL2, MIR1293, PTGES, RAB3D, MDC1, C11orf91, RNU6-660P, IGFLR1, RNU6-456P, CEP95,
ETS2, NXF1, SLC17A7, XBP1, ENO2, RBM15, RHBDL1, SNORD83B, RN7SL236P, MILIP, LBX2-AS1, CNPY4, TAF6, POLR2E, MAFG, LBX2, CCN1, RPS15, LINC00482, KLRK1, CCDC88B, COQ4, EHF, PNRC2, FBRS,
EDN1, MAP1LC3B2, ZNF784, TRUB2, DVL1, RBM15-AS1, TNS4, CCAR2, CCDC159, SCARA3, HMBS, KMT2D, KISS1R, ANKRD40, MED1, MUS81, ZBTB35, RNF227, AP4M1, PSENEN, TWIST1, MCM7, NDUFS8, ATG101, ZNRF3-IT1,
DDAH1, RMDN2-AS1, FOXCUT, U2AF1L4, ENTREP3, CD55, PLA2G15, LEKR1, ALDH3B1, VMA12, POLDIP2, RETN, SCAMP3, SAT1, NR1D1, HCG20, HECTD1, HCN2, PIPOX, SFN, LINC02453, RNF207, MIR193B, APC2, MIR193BHG,
LINC01012, TRIP10, HOXD12, JUN, JUN-DT, SNORD83A, TOB1, PCGF1, TOB1-AS1, PHF12, GPR108, MSRB1, BCL6, MIR7155, LIN54, TBX6, BIRC3, DDX5, PFKFB2, MIR4723, SREBF1, CLIC1, SPAG7, CDKN2C, MATCAP1,
LINC00974, APOLD1, PRR7-AS1, LIPH, SLC67A1, HOXD8, GPRC5C, MSH5, PRR7, TECR, CDC20, TRIM47, C1orf116, MSH5-SAPCD1, FAF1, DDAH2, HNRNPL, MIR6791, C9orf50, TANC1, ENTPD2, MBLAC1, KRTCAP2, GRHL2, LIN37,
MIR5047, MLLT6, E4F1, CDT1, MIR6808, RNU7-85P, MIR4728, MIR6734, HOXB-AS3, PEX12, ELF3-AS1, RNU6-952P, SMG9, PARP16, AMN1, PRSS23, NOC2L, CHD7, RNU7-143P, MIR3064, TBL1XR1, TRIM46, DRC10, SRP9, TPCN1,
MLXIP, CHMP1B-AS1, RNU5B-1, RPL22, SARM1, ORAI3, PFDN4, LINC01607, CHST15, ACTN4, HMG20B, CIC, CHMP1B, MIR4734, NHERF2, FAT1, SEBOX, TES, TLX2, ST6GALNAC4, GPX4, AP2B1, ENO1, ESRP2, ENO1-AS1,
CDKN1C, HEY1, HSPA1B, ELOVL1, AP2S1, PFAS, RASSF1, IL40, ODAD1, ARHGDIA, MAST1, KREMEN2, GBA1, SLC67A1-AS, CD44, SATB2, ZMYND10-AS1, IRS1, GPR15, LIVAR, CDC42BPG, FCGRT, RNU5A-1, ARID5A, UQCC3,
PRSS22, SNORA57, CSKMT, C11orf98, ABCC3, VEZF1, TAPBP, EMP3, KLHL17, TBX3, RNU6-304P, LBHD1, CTC1, ALCAM, MIR6864, KLF5, NANOS1, MIR7113, PHOSPHO1, H4C13, H4C8, LRRC46, EEIG1, MRPL10, BBC3,
RHOT2, RN7SL151P, SNHG32, MNAT1, SRSF10, MIR6865, MIR6786, MFSD12, ALYREF, ABHD8, CPOX, ODC1, MCFD2, WDR54, DUSP1, DDA1, OSGEP, PLD1, APEX1, MIR181A1HG, TGM2, NHSL3, ANAPC11, ZNF184, H2BC13,
C2orf81, ARF6, MIDEAS, H2AC13, KMT2B, SNORA80B, CCDC117, SNORD48, DDX60L, RNU6-800P, MCEMP1, CUEDC1, FAM43A, HMGA2, MIR6784, H3C10, H3C11, C19orf67, AUP1, HTRA2, RNF208, VTN, MAF1, EHD1, SYT5,
MAN1B1-DT, MNX1, MIR365A, HNRNPLL, RHOC, TMC6, POLG2, ZBTB22, VPS72, MAN1B1, CYC1, FOXO3, DQX1, MIR4758, SYS1, HCCAT5, MNX1-AS1, IL6R-AS1, UBXN1, SP1, RNF215, MNX1-AS2, CYSRT1, MBD6, LINC02086,
MIR4691, RNU4ATAC15P, RNU6-564P, MIR1229, EPOR, LINC01909, TRIM55, ONECUT3, DDIT3, RN7SL208P, MIR106B, SYP-AS1, AMIGO2, SNORD3J, CORO6, ZFPL1, RGL2, CRIM1, BMP6, KCNK7, MIR3190, ARID1A, CDCA5, MIR93, UNC93B1,
SLC27A4, RTBDN, FOXB1, CEND1, PCED1B, SNORD43, ANO8, MIR25, NEURL4, GTPBP3, NR2F6, TUFT1, SLC2A8, BEST2, DAZAP1, IGFL4, NPB, LGALS3, LINC01004, TAS1R3, SNORD52, PIP5K1A, RN7SL836P, LINC00336, NATD1,
EIF2B4, SNX17, AJUBA, ELF3, MIR554, ZNF785, MIR1208, ETV4, FBXL18, PCBP1, GUCA1A, PKD2L1, FRMD8, SYS1-DBNDD2, LGALS8-AS1, AGRN, CYRIB, SNORD7, TCEA2, R3HDM4, SOX18, TMC8, LEF1, VPS37B, MIR4754,
CTDSP1, RN7SL346P, SIRT7, EDN2, RNF44, RNA5SP448, H1-6, DNASE1L2, RPS5, OCEL1, TIGD5, SPRY4, RNF224, MIR4654, ZNF787, LBR, MTFP1, GPR153, TFAP4, MAT2A, ROM1, LINC01907, TMPO, PACSIN3, KMT2E,
DLX3, GUK1, DUS1L, MYADM, AGFG2, MIR616, WDR90, PAQR7, PGS1, KMT2E-AS1, PIEZO1, GPAA1, ISG15, MIR192, NAPRT, TRIM2, FGFRL1, ZFP36L2, IL6R, MATR3, MIR26B, SIL1, MIR194-2, BIK, RNASE11,
PIP4P1, WDR97, MIR92B
